GO term: positive regulation of translation in response to endoplasmic reticulum stress
Species: Mus musculus
Database: Gene Ontology annotations
Description: Any process that activates, or increases the frequency, rate or extent of translation as a result of endoplasmic reticulum stress.
Identifier: GO:0036493
Synonyms: positive regulation of translation in response to ER stress
Parent terms: is a positive regulation of translation in response to stress; is a regulation of translation in response to endoplasmic reticulum stress
Child terms with annotated genes: positive regulation of translation initiation in response to endoplasmic reticulum stress (1)
Aspect: biological process
Evidence codes: IBA biological aspect of ancestor; IEA electronic annotation; IGI genetic interaction; ISO sequence orthology; ISS sequence or structural similarity

Genes annotated directly (4):
- Nck1 (non-catalytic region of tyrosine kinase adaptor protein 1): involved in, IGI with Nck2 PMID:14676213; IBA; IEA; ISO
- Eif4g1 (eukaryotic translation initiation factor 4, gamma 1): involved in, ISS; ISO
- Ddx3x (DEAD box helicase 3, X-linked): involved in, ISS; ISO
- Nck2 (non-catalytic region of tyrosine kinase adaptor protein 2): involved in, IGI with Nck1 PMID:14676213; IBA; IEA

Further genes annotated to more specific terms (1):
- Dnajc3 (DnaJ heat shock protein family (Hsp40) member C3)
